Organism: Homo sapiens
Source: Harmonizome dataset TargetScan Predicted Conserved microRNA Targets
Set type: microRNA
Association: target gene-microRNA associations predicted using conserved miRNA seed sequences
Measurement: association by computational motif search

Genes (528):
MAGI2, AGBL3, CACNA2D2, TSLP, HDGFL3, NRP1, RAI14, DENND11, ESCO1, ATP8B1, RIPOR1, MRPL3, SETD9, MICU3, THAP6, ATP11C, SLC38A4, PLAGL2, GAS6, ZNF684, TNFSF10, SLC5A12, ARHGAP12, ZNF365, SH3GLB1,
HNRNPA3, OVOL2, TOMM40, NR6A1, COG2, OSGEPL1, TMEM248, UBE2N, PRRC2C, COTL1, ZMYM2, NR2F2, UNKL, MED21, PHF12, ACTL7B, TMX3, SLC30A8, SPATA6, LYZ, KANSL1, NOTCH1, TMEM108, DKK2, ARHGEF33,
EDNRA, MIGA1, BCKDHB, YTHDF2, PTPRD, SLC30A4, EPHA3, TUT4, TRIQK, LIMCH1, LTN1, N4BP2, ATXN7L1, KYNU, SLC41A1, NDC1, TMPO, EZR, SLC38A1, KCNK10, MAEA, PCGF6, KMT2C, EPB41L5, TMEM131,
ATMIN, NDRG3, ZFP14, MOSPD1, WDR5, HIPK4, SEMA5A, RPE65, LAPTM4A, FOXN3, KLF9, SRP9, SCN1B, ARHGEF3, IRS2, FHL1, UCP3, MINPP1, SLC12A6, MAP3K20, F8, CEP85L, SLC25A22, PPFIA1, MARCHF6,
RBM12, ARSJ, ABAT, FGF9, FANCD2OS, RECK, UBXN2B, RASAL2, ZMYND8, AP3D1, CUL5, GPBP1L1, GADD45A, YY1, CTDSPL2, SENP5, LCOR, AEBP2, PHC3, SEC24D, TAOK3, CHP1, FAM13B, MSL2, CFAP45,
TMEM161B, VPS54, KIAA1217, JAG2, TRIM71, NETO1, DCAF6, SGCB, USP6, NCOA4, RIC8B, GJC1, SETD1B, PFN2, MCL1, STX2, SLC44A5, N4BP1, PSTPIP2, NPAT, NKX2-2, ZMYND11, PPP3CB, ADRA2A, FGF5,
FUT9, SRPRA, DBF4, FSTL4, PHYHIPL, SPRY2, NRIP1, SSH2, ERO1A, EIF5B, THAP3, MFSD11, ZFP36L1, CHRNA6, NWD2, RNF170, C11orf58, SAMTOR, GPRASP3, SLIT1, CECR2, WDR82, NOL4L, PIP5KL1, ZNF654,
SLC71A2, GTPBP2, CHST15, CAP1, DSCR4, B3GNT5, HDHD2, OLA1, DACH1, AFAP1L2, FAM151B, SH2B3, TMF1, SIRT5, HS3ST3B1, TFB1M, LRIG1, TRAPPC3, TMEFF1, BSDC1, MSANTD3-TMEFF1, ADGRL4, ZDHHC21, KXD1, SDCBP,
BAZ1A, ARHGEF10, CHD9, RFFL, NAP1L4, RBM5, C1orf21, CTNND2, GPHN, TBC1D10A, BRWD1, CFAP44, HOMER1, PGP, PDE5A, SLC6A2, ANKRD50, C1orf56, DSC2, CDH11, ATP5F1A, CBL, BTF3L4, DUSP2, UNC5C,
BACC1, SLIT2, SLC60A2, USP2, TNRC6A, SLC6A6, PEG10, NAA25, LSM8, PRTG, CEP44, SRSF3, STAC, INSIG2, NR0B2, YOD1, GGNBP2, UBE3C, ITSN2, BRD8, IL1A, XPO7, NFX1, CUX2, IER5,
UBR5, SERTAD2, CALML4, AP3M1, PLK1, COPS2, PSMB2, CTDSP2, PDZD2, RAB11B, RRP1B, STYX, LRIF1, USP42, NANP, INTS2, LRP11, LRRC15, DCBLD2, EPB41L3, ETF1, LATS1, LRP6, KSR2, BCOR,
KLF3, UBQLN2, PPP2R5C, ZIC1, RIC3, ANK3, TMEM120A, ATP11A, SSX2IP, CSNK1G2, FBRSL1, KDM6A, GK, FGF2, AMOTL1, METAP1, CREB1, MGAT1, HERC4, RPS6KB1, SLC30A5, CARF, SLF2, WDR33, BRWD3,
DOCK1, ZNF652, PDSS2, CLASP2, YWHAG, NOVA1, GOSR2, XYLT1, FOXO1, MZT1, SLC25A12, NAA16, KRIT1, UTY, SFT2D2, DAGLA, PPP1CA, SMAD4, ANO4, SERBP1, HMGCS1, SP4, UBN1, PCIF1, FAM124A,
NEXMIF, PAFAH1B2, EML4, EOGT, NEO1, ADK, SIPA1L2, ANP32E, TCF7L2, WNT11, SPRED3, SLC22A23, PPP2R5D, POLR2C, PLEKHA7, HGSNAT, TRIM9, EXOC8, UBE2G1, AGAP1, SALL3, NEDD4, NPNT, EIF2AK3, SOS1,
FGFR2, UTP14C, ATP1B4, APP, PCGF3, SLC9A1, CCNT2, INSR, EMP2, JADE1, VAV3, ITGB3, MRPS25, ANKRD49, KCNAB1, ANKRD28, CDH2, CREBZF, ZNF706, IQSEC2, CHD7, ZNF674, GAREM1, ST8SIA4, PPARGC1A,
ADAM12, WFS1, HMGCR, DLG2, KLF4, HSPE1-MOB4, MOB4, ROR2, MAML3, RTL3, PTPN20, PDE7B, PREPL, GIGYF1, DIP2A, GPC4, NMT2, TGFBR1, BAG4, HDX, BAK1, PTP4A1, BBS12, TWSG1, CFL2,
MIDN, SGIP1, DENND5B, PEAK1, EREG, EYA1, ABHD5, PAIP2B, FCRL4, MAP2K4, SEZ6L, ZCCHC14, ATG7, SASH1, TLCD3B, ZDHHC15, MTCP1, MAT2A, GLUL, RAB2A, CADM3, PIP4P1, EPM2AIP1, CELF4, KDM5B,
TRPM7, STAM2, DDIT4, HCFC1, UBE2J1, GNG12, GSG1L, FAM76B, PPFIBP1, ZBTB18, MAP3K2, BICRAL, CRKL, MEX3D, XYLT2, GDNF, KHNYN, TMTC3, EGR3, ZNF770, FOXJ3, CLTC, EGLN1, B3GAT1, SKI,
DCX, NECTIN4, GALNT6, USP46, C6orf89, JDP2, SPRY3, CPEB4, TMEM94, KCNJ10, GPR83, HTR2C, CMIP, IGF1R, PDE10A, REPS2, GARRE1, MAPK1IP1L, ITCH, RAP2B, MYOZ3, POU2F1, SOCS4, PHIP, PIRT,
KLF12, LCORL, CREBRF, OSBPL8, SPAST, ZNF516, DSEL, PUM2, PIK3R2, ZNF148, KIAA1549L, SLC30A7, KLF8, NALF2, ATAD2B, PTAR1, ADAMTS5, PTGR3, ASPHD2, C11orf87, CELSR3, EFCAB14, SLC7A11, ONECUT2, PALM2AKAP2,
EVI5, NUFIP2, SLC22A3, GRIP2, GPR180, CHIC1, TNPO1, SV2B, PDE4D, RCAN2, SCAI, TIMP3, TNRC6C, CLMN, ASPNAT, BCL2L15, PHLPP2, IL6ST, UHMK1, SEC62, CCDC117, SLAIN2, SENP1, EDEM3, WNT7B,
ENTPD7, SYT2, TMEM245

Gene list: hsa-miR-3686
Link: http://www.targetscan.org/cgi-bin/targetscan/vert_70/targetscan.cgi?mirg=hsa-miR-3686
